Organism: Homo sapiens
Source: ChEA3 tissue library, lymphatic
Content: genes co-expressed with the factor in samples of this tissue

Co-expressed genes (300):
C11orf91, CDC42EP2, GPR4, PLAT, CCN1, SNAI1, ATP1B3, FIBCD1, SHB, PPRC1, ESAM, PVR, CCBE1, RUSC2, PDLIM4, MCAM, SYNPO, RP11-989E6.13, TCF15, ARHGEF15, PROCR, PLXNA2, RTN4, SYNJ2, SPSB1,
SEMA6B, CCN2, HRH1, PTX3, POPDC1, NT5E, YBX3, CLIC4, ZDHHC9, ARHGAP23, EMP1, SCHIP1, PEAR1, EHD4, EPHA2, NUMBL, PMP22, LMNA, SPRY4, GCLM, PRSS23, ITPRIP, VIM, GBX2, TM4SF1,
SAMD4A, SH3PXD2B, EHD2, SRPX, GADD45A, FBLIM1, FKBP1A, GPR156, POPDC3, ABLIM3, ROBO4, DDX21, TUBB2A, GAL, PODXL, MEDAG, TMEM158, PEA15, ADAMTS4, TUBB6, PDGFB, XXBAC-BPG32J3.22, COL13A1, REXO2, CSF3,
PPP1R13L, TRAM2, PLAU, ENG, ANPEP, CEACAM19, A3GALT2, NGF, BCAR1, B4GALT2, PALM2AKAP2, ECE1, GRIN2D, NES, B3GNT5, AFAP1, MTND6P3, TNFSF18, STX12, MMP1, CDR2L, FGFR1, LOX, APLN, ANKRD33,
TWIST2, MARCHF4, CBARP, POLR3G, CD59, ITGA10, HMGA2, ANO4, NACAD, NOLC1, TRIM6, PSMD4P1, SERPINE1, ABL1, IQCJ-SCHIP1, FJX1, PGF, SH2D5, PANX1, THBD, ADAMTS3, PHLDA1, PRNP, NECTIN2, DKK3,
ANXA5, HOXB8, TAF7L, RGS20, IFNE, HBEGF, CD109, TFPI2, CDKN1A, ASAP1, CCNYL1, MT1A, UCHL1, IFNWP19, MPP3, MYC, WLS, NAV2, PHF13, ANXA2P1, SELE, TMEM185B, CD93, HMGA1, TGFB2,
HTR1D, RGS4, ADGRL4, NKAIN1, GPR3, B4GALT5, MYOF, MYPN, PNMA2, MN1, ASAP2, QSOX1, ESX1, FOXC2, HAS2, LRRC38, RAI14, SASH1, CAPN2, SKI, LATS2, PLAUR, CCL2, CYB5D1, FTH1P8,
TMEM88, PDPN, KCTD8, CKAP4, MARVELD1, CACNG6, CYTL1, ARHGAP22, TIMP2, ADAMTS7, GNA11, EPHB2, SLC7A11, ARHGEF10, SOX7, GFPT2, GNAT1, RP11-443P15.2, MEIOB, HAS1, ADM, CNRIP1, PHLDB1, RRAGC, SSH1,
BNC1, MYEOV, CTC-550B14.1, MATN3, ALKAL2, DKK1, PHLDB2, THSD4, TRIB1, LRRC8A, TCF7L1, DAB2, IPO7, EN2, LUZP1, APLP2, APCDD1L, AC234582.2, SPARC, PLAGL1, CLDN11, NR4A3, LDLR, C2CD4B, NCS1,
CDK17, PLCB3, TGFB1I1, IL6, PARVA, DNAAF9, CAVIN1, C5orf24, CX3CL1, TMEM51, CCIN, SHCBP1L, VAMP3, SLCO2A1, WNK4, C14orf39, C8orf48, FSTL3, NKAPL, NID2, TXNRD1, DDAH1, TMEM233, TNFRSF12A, RPSAP52,
ADAMTS9, MMP19, RP11-578F21.10, ANKRD13B, OTUD4, SYTL4, ADAMTSL1, WIZ, CALU, FEM1C, HSPG2, EOGT, RPS20P24, MT2A, TBX1, ITPKC, KISS1, CDC42BPB, SH3GL1, FLNC, ITGA3, VEGFC, MAMLD1, DCBLD2, RAB3B,
RIN1, CAMSAP2, LINC02693, ESM1, EPB41L3, LHX6, SUSD5, SPIRE1, MAP3K6, PPP2CB, STC1, RP5-1121H13.1, KLHL21, KIFBP, TMEM217, YWHAG, ASPH, ITGB5, SOCS3, HES2, KIAA1549L, GGN, LIMA1, CD55, PXDC1

Transcription factor: FOSL1 (FOS like 1, AP-1 transcription factor subunit)
